intraciliary anterograde transport
Caenorhabditis elegans, Gene Ontology annotations

The directed movement of large protein complexes along microtubules from the cell body toward the tip of a cilium (also called flagellum), mediated by motor proteins.

Identifier: GO:0035720
Synonyms: intraflagellar anterograde transport
Parent terms: is a intraciliary transport
Aspect: biological process
Evidence codes: IBA biological aspect of ancestor; IDA direct assay; IEP expression pattern; IGI genetic interaction; IMP mutant phenotype; NAS non-traceable author statement

Genes annotated directly (7):
- che-13 (Intraflagellar transport protein che-13): involved in, IEP PMID:12651157
- dyf-13 (Intraflagellar transport protein 56 homolog): involved in, IBA
- dyf-5 (Serine/threonine-protein kinase dyf-5): involved in, IGI with kap-1 PMID:17420466; IGI with osm-3 PMID:17420466; IMP PMID:17420466
- kap-1 (Kinesin-associated protein): involved in, NAS PMID:20498083
- klp-11 (Kinesin-like protein): involved in, NAS PMID:20498083
- klp-20 (Kinesin-like protein klp-20): involved in, NAS PMID:20498083
- osm-3 (Osmotic avoidance abnormal protein 3): involved in, IDA PMID:17000874; IDA PMID:17000880; IGI with dyf-5 PMID:17420466; IMP PMID:17420466; 1 more

Complexes and other annotated entities (1):
- Kinesin II motor complex: involved in, NAS PMID:20498083
